heart process
Homo sapiens, Harmonizome dataset GO Biological Process Annotations 2025

A circulatory system process carried out by the heart. The heart is a hollow, muscular organ, which, by contracting rhythmically, keeps up the circulation of the blood. The heart is a hollow, muscular organ, which, by contracting rhythmically, keeps up the circulation of the blood. (Gene Ontology, GO_0003015)

Link: http://amigo.geneontology.org/amigo/term/GO:0003015
Set type: biological process
Association: gene-biological process associations from curated gene annotations
Measurement: association by literature curation

Genes (17):
- ZNHIT1 (zinc finger HIT-type containing 1)
- FYN (FYN proto-oncogene, Src family tyrosine kinase)
- TRDN (triadin)
- NOX4 (NADPH oxidase 4)
- PPCS (phosphopantothenoylcysteine synthetase)
- MYL2 (myosin light chain 2)
- TNNI3 (troponin I3, cardiac type)
- GPX1 (glutathione peroxidase 1)
- SGCZ (sarcoglycan zeta)
- SGCG (sarcoglycan gamma)
- ACTC1 (actin alpha cardiac muscle 1)
- RAMP3 (receptor activity modifying protein 3)
- SGCD (sarcoglycan delta)
- SOD1 (superoxide dismutase 1)
- RANGRF (RAN guanine nucleotide release factor)
- ACE (angiotensin I converting enzyme)
- MYL7 (myosin light chain 7)
